malate dehydrogenase activity
Dictyostelium discoideum, Gene Ontology annotations

Catalysis of the reversible conversion of pyruvate or oxaloacetate to malate.

Identifier: GO:0016615
Parent terms: is a oxidoreductase activity, acting on CH-OH group of donors
Child terms with annotated genes: malic enzyme activity (1); L-malate dehydrogenase (NAD+) activity (3)
Aspect: molecular function
Evidence codes: IEA electronic annotation

Genes annotated directly (3):
- mdhC (malate dehydrogenase): enables, IEA
- mdhA (malate dehydrogenase): enables, IEA
- mdhB (malate dehydrogenase): enables, IEA

Further genes annotated to more specific terms (1):
- malA (NADP malic enzyme)
